# establishment of neuroblast polarity (GO:0045200)

Organism: Homo sapiens
Source: miEAA, GO Annotations indirect mature

microRNAs (161):
hsa-let-7a-2-3p hsa-let-7b-5p hsa-let-7c-5p hsa-let-7g-3p hsa-miR-103a-3p hsa-miR-106a-5p hsa-miR-106b-5p hsa-miR-107 hsa-miR-122-5p hsa-miR-1233-5p hsa-miR-1244 hsa-miR-1245b-3p hsa-miR-1273h-5p hsa-miR-1285-3p hsa-miR-129-5p hsa-miR-1301-3p hsa-miR-1304-3p hsa-miR-1307-3p hsa-miR-140-5p hsa-miR-142-5p hsa-miR-143-5p hsa-miR-148a-3p hsa-miR-149-3p hsa-miR-17-5p hsa-miR-190a-3p
hsa-miR-196a-3p hsa-miR-204-5p hsa-miR-20a-5p hsa-miR-20b-5p hsa-miR-21-5p hsa-miR-210-3p hsa-miR-211-5p hsa-miR-223-5p hsa-miR-2681-5p hsa-miR-297 hsa-miR-299-5p hsa-miR-302c-5p hsa-miR-30a-5p hsa-miR-30b-3p hsa-miR-30b-5p hsa-miR-30c-1-3p hsa-miR-30c-2-3p hsa-miR-30c-5p hsa-miR-30d-5p hsa-miR-30e-5p hsa-miR-3135b hsa-miR-3145-3p hsa-miR-3149 hsa-miR-3177-5p hsa-miR-3187-5p
hsa-miR-3194-3p hsa-miR-325 hsa-miR-329-5p hsa-miR-3652 hsa-miR-3680-3p hsa-miR-3681-5p hsa-miR-3682-3p hsa-miR-3689a-3p hsa-miR-3689b-3p hsa-miR-3689c hsa-miR-3691-5p hsa-miR-375-3p hsa-miR-3923 hsa-miR-3924 hsa-miR-4252 hsa-miR-4258 hsa-miR-4284 hsa-miR-432-3p hsa-miR-4430 hsa-miR-4438 hsa-miR-4446-5p hsa-miR-450b-5p hsa-miR-451b hsa-miR-4520-3p hsa-miR-4537
hsa-miR-4638-5p hsa-miR-4648 hsa-miR-4654 hsa-miR-4699-3p hsa-miR-4703-3p hsa-miR-4707-3p hsa-miR-4728-5p hsa-miR-4735-5p hsa-miR-4755-5p hsa-miR-4769-5p hsa-miR-4775 hsa-miR-4793-3p hsa-miR-4797-5p hsa-miR-495-3p hsa-miR-5006-3p hsa-miR-5011-5p hsa-miR-504-3p hsa-miR-5047 hsa-miR-507 hsa-miR-508-5p hsa-miR-511-3p hsa-miR-5186 hsa-miR-5189-5p hsa-miR-5197-3p hsa-miR-519a-3p
hsa-miR-519b-3p hsa-miR-519c-3p hsa-miR-519d-3p hsa-miR-526b-3p hsa-miR-545-3p hsa-miR-557 hsa-miR-5584-3p hsa-miR-5585-3p hsa-miR-5586-3p hsa-miR-5590-3p hsa-miR-567 hsa-miR-5683 hsa-miR-5688 hsa-miR-5691 hsa-miR-5693 hsa-miR-5698 hsa-miR-590-3p hsa-miR-595 hsa-miR-599 hsa-miR-6083 hsa-miR-612 hsa-miR-623 hsa-miR-6499-3p hsa-miR-6507-3p hsa-miR-6512-3p
hsa-miR-6513-3p hsa-miR-6516-5p hsa-miR-665 hsa-miR-6716-5p hsa-miR-6720-5p hsa-miR-6741-3p hsa-miR-6778-5p hsa-miR-6779-5p hsa-miR-6780a-5p hsa-miR-6785-5p hsa-miR-6787-3p hsa-miR-6788-5p hsa-miR-6789-3p hsa-miR-6799-5p hsa-miR-6805-3p hsa-miR-6832-3p hsa-miR-6849-3p hsa-miR-6849-5p hsa-miR-6860 hsa-miR-6867-5p hsa-miR-6883-5p hsa-miR-6890-3p hsa-miR-7-1-3p hsa-miR-7-2-3p hsa-miR-7106-5p
hsa-miR-7151-3p hsa-miR-7156-3p hsa-miR-759 hsa-miR-766-3p hsa-miR-7703 hsa-miR-7852-3p hsa-miR-7977 hsa-miR-877-3p hsa-miR-887-5p hsa-miR-93-5p hsa-miR-939-3p
